Organism: Xenopus tropicalis
Source: Gene Ontology annotations
Aspect: biological process
Evidence codes: IBA biological aspect of ancestor; IEA electronic annotation

Genes annotated directly: acts upstream of or within, IEA (6):
- cdc42se2 (CDC42 small effector 2)
- cdc42se2l (CDC42 small effector 2 like)
- arhgap20 (Rho GTPase activating protein 20)
- cdc42se1 (cdc42 small effector 1)
- arhgap20b (rho GTPase activating protein 20B)
- tagap (T cell activation RhoGTPase activating protein)

Genes annotated directly: involved in, IBA (17):
- arhgef18 (Rho/Rac guanine nucleotide exchange factor 18)
- arhgef2 (Rho/Rac guanine nucleotide exchange factor 2)
- arhgef28 (Rho guanine nucleotide exchange factor 28)
- dlc1 (DLC1 Rho GTPase activating protein)
- dock10 (dedicator of cytokinesis 10)
- dock11 (dedicator of cytokinesis 11)
- dock6 (dedicator of cytokinesis 6)
- dock7 (dedicator of cytokinesis 7)
- dock8 (dedicator of cytokinesis 8)
- dock9 (dedicator of cytokinesis 9)
- eps8 (epidermal growth factor receptor pathway substrate 8)
- eps8l1 (EPS8 like 1)
- eps8l2 (EPS8-like 2)
- eps8l3 (EPS8-like 3)
- LOC100490096 (rho GTPase-activating protein 7)
- stard13 (StAR related lipid transfer domain containing 13)
- stard8 (StAR related lipid transfer domain containing 8)

Further genes annotated to more specific terms (17):
akap13, arhgef16, LOC100490228, kctd10, f2rl1, itsn1, abra, LOC116407984, arhgef3, rasip1, itsn2, net1, ccdc125, arhgef3.2, cul3, tnfaip1, flcn

GO term: regulation of Rho protein signal transduction
Any process that modulates the frequency, rate or extent of Rho protein signal transduction.
Identifier: GO:0035023
Parent terms: is a regulation of small GTPase mediated signal transduction
Regulates: regulates Rho protein signal transduction
Child terms with annotated genes: regulation of Cdc42 protein signal transduction (1); negative regulation of Rho protein signal transduction (6); positive regulation of Rho protein signal transduction (10)
